Organism: Drosophila melanogaster
Source: Alliance of Genome Resources disease annotations
Evidence codes: IEA electronic annotation

Associated genes (2):
- Dpck (Dephospho-CoA kinase): implicated via orthology, IEA based on CAB5 (Sce)
- Ppat-Dpck (Bifunctional Phosphopantetheine adenylyltransferase - Dephospho-CoA kinase): implicated, CEA (P{?SUPor-P}Ppat-Dpck<43>) PMID:18407920 | implicated via orthology, IEA based on COASY (Hsa), Coasy (Mmu)

Disease: neurodegeneration with brain iron accumulation 6
A neurodegeneration with brain iron accumulation that has material basis in autosomal recessive inheritance of mutation in the COASY gene on chromosome 17q21.2.
Identifier: DOID:0110740
Synonyms: COASY protein-associated neurodegeneration; CoPAN; NBIA6; Neurodegeneration with brain iron accumulation due to COASY mutation
Parent terms: is a autosomal recessive disease; is a neurodegeneration with brain iron accumulation
